MP_ABNORMAL_CARDINAL_VEIN_MORPHOLOGY
Mus musculus, MSigDB 2026.2.Mm, Mammalian Phenotype Ontology

any structural anomaly of any of the four veins in the developing vertebrate embryo which run along each side of the vertebral column

Exact source: MP:0004783

Members (28):
- Wnk1 (WNK lysine deficient protein kinase 1)
- Hspb7 (heat shock protein family B (small) member 7)
- Gli3 (GLI-Kruppel family member GLI3)
- Rbpj (recombination signal binding protein for immunoglobulin kappa J region)
- Myo18b (myosin XVIIIb)
- Nr2f2 (nuclear receptor subfamily 2, group F, member 2)
- Dll4 (delta like canonical Notch ligand 4)
- Wasf2 (WASP family, member 2)
- Kctd10 (potassium channel tetramerisation domain containing 10)
- Pik3ca (phosphatidylinositol-4,5-bisphosphate 3-kinase catalytic subunit alpha)
- Acvrl1 (activin A receptor, type II-like 1)
- Elp1 (elongator complex protein 1)
- Hacd2 (3-hydroxyacyl-CoA dehydratase 2)
- Pip5k1c (phosphatidylinositol-4-phosphate 5-kinase, type 1 gamma)
- Cxadr (coxsackie virus and adenovirus receptor)
- Braf (B-Raf proto-oncogene, serine/threonine kinase)
- Furin (furin, paired basic amino acid cleaving enzyme)
- Ephb4 (Eph receptor B4)
- Hspg2 (perlecan (heparan sulfate proteoglycan 2))
- Mycn (Mycn proto-oncogene, bHLH transcription factor)
- Efnb2 (ephrin B2)
- Tll1 (tolloid-like)
- Flt4 (FMS-like tyrosine kinase 4)
- Ptprb (protein tyrosine phosphatase receptor type B)
- Bmp10 (bone morphogenetic protein 10)
- Ccm2 (cerebral cavernous malformation 2)
- Hdac7 (histone deacetylase 7)
- Tbx18 (T-box18)
